GO term: positive regulation of gene expression via chromosomal CpG island demethylation
Species: Gallus gallus
Database: Gene Ontology annotations
Description: An epigenetic gene regulation mechanism that positively regulates gene expression by demethylation of cytosine residues in chromosomal CpG islands. CpG islands are genomic regions that contain a high frequency of the CG dinucleotide and are often associated with the transcription start site of genes.
Identifier: GO:0044029
Synonyms: DNA hypomethylation of CpG island; hypomethylation of CpG island; positive regulation of gene expression via chromosomal CpG dinucleotide demethylation
Parent terms: is a transcription initiation-coupled chromatin remodeling
Aspect: biological process
Evidence codes: IEA electronic annotation

Genes annotated directly: involved in, IEA (5):
TET2 APOBEC2 OGG1 TET1 AICDA
